Organism: Homo sapiens
Source: miEAA, NPInter mature

microRNAs (3):
hsa-miR-106a-3p hsa-miR-214-5p hsa-miR-486-3p

microRNA set: NONHSAG038731
